# fragmented nucleus during G0

Organism: Schizosaccharomyces pombe
Source: PomBase single-locus phenotype annotations

A cell phenotype observed during G0 phase in which the nucleus is broken into multiple small fragments that are smaller than a normal nucleus.

Genes whose perturbation gives this phenotype (4):
- atg6 (beclin family protein): atg6delta (deletion, microscopy) PMID:30116786
- atg7 (activating enzyme Atg7p): atg7delta (deletion, microscopy) PMID:30116786
- nem1 (Nem1-Spo7 phosphatase complex catalytic subunit Nem1): nem1delta (deletion, microscopy) PMID:30116786
- nem2 (protein phosphatase regulator Nem2): nem2delta (deletion, microscopy) PMID:30116786

Identifier: FYPO:0006662
Synonyms: fragmented nucleus during cell quiescence; fragmented nucleus during quiescence
Parent terms: is a fragmented nucleus; is a abnormal nuclear morphology during G0
